GO Biological Process Annotations
Organism: Homo sapiens
Source: Harmonizome
curated annotations of genes with biological processes

NTRK3, TNR (regulation of sprouting of injured axon; Any process that modulates the frequency, rate or extent of sprouting of an injured axon. (Gene Ontology, GO_0048686))
FOXP3, IL4 (negative regulation of t-helper 17 type immune response; Any process that stops, prevents or reduces the frequency, rate or extent of T-helper 17 type immune response. (Gene Ontology, GO_2000317))
DRD5, IL13, INS (negative regulation of nad(p)h oxidase activity; Any process that stops or reduces the activity of the enzyme NAD(P)H oxidase. (Gene Ontology, GO_0033861))
DACH1, FAP, PAK1, SRPX (negative regulation of cell proliferation involved in contact inhibition; Any process that stops, prevents or reduces the rate or extent of cell proliferation in response to cell density. (Gene Ontology, GO_0060244))
CYP11A1, ITGA2, LEP, SOD2, SPARC (response to l-ascorbic acid; Any process that results in a change in state or activity of a cell or an organism (in terms of movement, secretion, enzyme production, gene expression, etc.) as a result of an L-ascorbic acid (vitamin C) stimulus. (Gene Ontology, GO_0033591))
IFNL1 (negative regulation of memory t cell differentiation; Any process that stops, prevents, or reduces the rate of memory T cell differentiation. (Gene Ontology, GO_0043381))
PLXNB1, SEMA4D (semaphorin-plexin signaling pathway involved in bone trabecula morphogenesis; Any semaphorin-plexin signaling pathway that contributes to bone trabecula morphogenesis. (Gene Ontology, GO_1900220))
NPPA (regulation of potassium ion export across plasma membrane)
SOX9 (epithelial cell proliferation involved in prostate gland development; The multiplication or reproduction of epithelial cells, resulting in the expansion of a cell population that contributes to the progression of the prostate gland over time. (Gene Ontology, GO_0060767))
BICDL1 (golgi to secretory granule transport; The directed movement of proteins from the Golgi to a secretory granule. The secretory granule is a membrane-bounded particle, usually protein, formed in the granular endoplasmic reticulum and the Golgi complex. (Gene Ontology, GO_0055107))
CTNNB1, LRP6 (canonical wnt signaling pathway involved in positive regulation of cardiac outflow tract cell proliferation; The canonical Wnt signaling pathway that contributes to the modulation of the expansion of a population of cardiac outflow tract cells. (Gene Ontology, GO_0061324))
ASXL2, GREM1, LTF (regulation of bone mineralization involved in bone maturation; Any process that modulates the frequency, rate or extent of bone mineralization involved in bone maturation. (Gene Ontology, GO_1900157))
GALNT1, GALNT11, GALNT2, GALNT3 (protein o-linked glycosylation via threonine; The glycosylation of protein via the O3 atom of peptidyl-threonine, forming O3-glycosyl-L-threonine; the most common forms are N-acetylgalactosaminyl, mannosyl, and galactosyl threonine. (Gene Ontology, GO_0018243))
FZD5, LRP5, LRP5L, LRP6 (wnt signaling pathway involved in dorsal/ventral axis specification; The series of molecular signals initiated by binding of Wnt protein to a frizzled family receptor on the surface of the target cell contributing to the establishment, maintenance and elaboration of the dorsal/ventral axis. (Gene Ontology, GO_0044332))
VSIR, XCL1 (negative regulation of cd4-positive, alpha-beta t cell proliferation; Any process that stops, prevents or reduces the frequency, rate or extent of CD4-positive, alpha-beta T cell proliferation. (Gene Ontology, GO_2000562))
BMP4 (positive regulation of cardiac muscle fiber development; Any process that activates, maintains or increases the frequency, rate or extent of cardiac muscle fiber development. (Gene Ontology, GO_0055020))
ANO6 (phosphatidylserine exposure on blood platelet; A phospholipid scrambling process that results in the appearance of phosphatidylserine on the surface of activated blood platelets, and triggers the clotting system. (Gene Ontology, GO_0097045))
SPATA7 (protein localization to photoreceptor connecting cilium; A process in which a protein is transported to, or maintained in, a location within a photoreceptor connecting cilium. (Gene Ontology, GO_1903621))
FUZ, GLI2, IFT88, INTU, RAB23, SHH (spinal cord dorsal/ventral patterning; The process that regulates the coordinated growth and differentiation that establishes the non-random dorsal-ventral spatial arrangement of the spinal cord. (Gene Ontology, GO_0021513))
CRH, TACR2, UCN2 (negative regulation of luteinizing hormone secretion; Any process that stops, prevents, or reduces the frequency, rate or extent of the regulated release of luteinizing hormone. (Gene Ontology, GO_0033685))
P2RX2 (detection of hypoxic conditions in blood by carotid body chemoreceptor signaling; The process in which information about a lack of oxygen are received and are converted to a molecular signal by chemoreceptors in the carotid bodies. (Gene Ontology, GO_0003029))
ESR1, MED1, VDR (mammary gland branching involved in pregnancy; The process in which the branching structure of the mammary gland duct is generated and organized as a part of pregnancy. (Gene Ontology, GO_0060745))
BICD1, BICD2, RAB6A (minus-end-directed organelle transport along microtubule; The directed movement of an organelle towards the minus end of a microtubule, mediated by motor proteins. This process begins with the attachment of an organelle to a microtubule, and ends when the organelle reaches its final destination. (Gene Ontology, GO_0072385))
SOX11 (positive regulation of lens epithelial cell proliferation; Any process that activates or increases the frequency, rate or extent of lens epithelial cell proliferation. (Gene Ontology, GO_2001111))
PYCARD, TREM2 (positive regulation of antigen processing and presentation of peptide or polysaccharide antigen via mhc class ii; Any process that activates or increases the frequency, rate, or extent of antigen processing and presentation of antigen (peptide or polysaccharide) via MHC class II. (Gene Ontology, GO_0002582))
CTNNB1, DVL2, LRP6 (canonical wnt signaling pathway involved in regulation of cell proliferation; The series of molecular signals initiated by binding of a Wnt protein to a frizzled family receptor on the surface of the target cell, followed by propagation of the signal via beta-catenin, and ending with a change in transcription of target genes that contributes to modulating the rate or frequency of cell proliferation. (Gene Ontology, GO_0044340))
FCRL5, FKBP1A, FKBP1B, TGFB1 (negative regulation of release of sequestered calcium ion into cytosol; Any process that stops, prevents, or reduces the frequency, rate or extent of the release into the cytosolic compartment of calcium ions sequestered in the endoplasmic reticulum or mitochondria. (Gene Ontology, GO_0051280))
ABL1, CD180, GAPT, PLCL2, TLR4 (b cell proliferation involved in immune response; The expansion of a B cell population by cell division following B cell activation during an immune response. (Gene Ontology, GO_0002322))
NUP153, TPR (negative regulation of rna export from nucleus; Any process that stops, prevents, or reduces the frequency, rate or extent of the directed movement of RNA from the nucleus into the cytoplasm. (Gene Ontology, GO_0046832))
APOC3, GPLD1, LIPG (regulation of high-density lipoprotein particle clearance; Any process that modulates the rate, frequency or extent of high-density lipoprotein particle clearance. High-density lipoprotein particle clearance is the process in which a high-density lipoprotein particle is removed from the blood via receptor-mediated endocytosis and its constituent parts degraded. (Gene Ontology, GO_0010982))
